N-acetylglucosaminyldiphosphodolichol N-acetylglucosaminyltransferase activity
Gallus gallus, Gene Ontology annotations

Catalysis of the reaction: UDP-N-acetyl-D-glucosamine + N-acetyl-D-glucosaminyl-diphosphodolichol = UDP + N,N''-diacetylchitobiosyldiphosphodolichol.

Identifier: GO:0004577
Parent terms: is a acetylglucosaminyltransferase activity
Aspect: molecular function
Evidence codes: IEA electronic annotation

Genes annotated directly (2):
- A0A1L1RT72: enables, IEA
- ALG13 (ALG13, UDP-N-acetylglucosaminyltransferase subunit): enables, IEA
